glyoxylate reductase (NADPH) activity
Homo sapiens, Gene Ontology annotations

Catalysis of the reaction: glycolate + NADP+ = glyoxylate + NADPH + H+.

Identifier: GO:0030267
Parent terms: is a glyoxylate reductase activity
Aspect: molecular function
Evidence codes: IBA biological aspect of ancestor; IDA direct assay; IEA electronic annotation; TAS traceable author statement

Genes annotated directly (1):
- GRHPR (glyoxylate and hydroxypyruvate reductase): enables, IDA PMID:10484776; IDA PMID:10524214; TAS; IEA; 1 more
